# Immature B cell - Blood

Organism: Homo sapiens
Source: Enrichr library HuBMAP ASCTplusB augmented 2022
Set type: marker genes of a cell type
Resource: https://hubmapconsortium.github.io/ccf-asct-reporter/

Genes (100):
ADGRG5, BANK1, BLK, BLNK, CD19, CD22, CD72, CD79A, CD79B, CLEC17A, CPNE5, CR2, DTX1, FCER2, FCRL1, FCRL2, FCRL3, FCRLA, GNG7, HLA-DOB, IGHA1, IGHA2, IGHD, IGHG1, IGHG2,
IGHG3, IGHM, IGHV1-18, IGHV1-2, IGHV1-46, IGHV1-69-2, IGHV2-5, IGHV3-11, IGHV3-15, IGHV3-21, IGHV3-23, IGHV3-30, IGHV3-33, IGHV3-48, IGHV3-49, IGHV3-7, IGHV3-74, IGHV4-34, IGHV4-39, IGHV4-59, IGHV5-51, IGKC, IGKV1-12, IGKV1-16, IGKV1-27,
IGKV1-5, IGKV1-8, IGKV1-9, IGKV1D-39, IGKV2-24, IGKV2-30, IGKV3-11, IGKV3-15, IGKV3-20, IGKV4-1, IGLC1, IGLC2, IGLC3, IGLL5, IGLV1-40, IGLV1-44, IGLV1-47, IGLV1-51, IGLV2-11, IGLV2-14, IGLV2-23, IGLV2-8, IGLV3-1, IGLV3-19, IGLV3-21,
IGLV3-25, IGLV4-69, IGLV6-57, IGLV7-43, IGLV7-46, JCHAIN, KLHL14, LARGE2, LCN10, MS4A1, NIBAN3, P2RX5, PAX5, PNOC, POU2AF1, PRF1, RASGRP2, RUBCNL, SPIB, TCL1A, TLR10, TNFRSF13B, TNFRSF13C, TRDC, VPREB3
